Cholelithiasis with acute cholecystitis
Homo sapiens, Enrichr library PheWeb 2019

Set type: genes mapped to variants associated with a trait
Resource: http://pheweb.sph.umich.edu/

Genes (12):
NTM ENG ADGRB3 RIT1 DLG2 TNFAIP8 KRTCAP2 ODAD2 ERG DISC1 MACROD2 ANKRD44
